# bundle branch block

Organism: Mus musculus
Source: Mouse Genome Informatics, Mammalian Phenotype annotations of single-gene genotypes

intraventricular block resulting from an interruption or partial or complete block of conduction in one of the two atrioventricular bundle branches; a prolonged QRS complex seen on an ECG indicates defects in bundle branch conduction; blocks in each branch result in a distinct QRS ECG waveform morphology

Genes whose perturbation gives this phenotype (3):
- Scn1a (sodium channel, voltage-gated, type I, alpha): Scn1a<tm1.1Kzy>/Scn1a<+> PMID:24155976
- Esrrg (estrogen-related receptor gamma): Esrrg<tm1Rev>/Esrrg<tm1Rev> PMID:17618853; Esrrg<tm1Rev>/Esrrg<+> PMID:17618853
- Gja5 (gap junction protein, alpha 5): Gja5<tm1Paul>/Gja5<tm1Paul> PMID:9501069

Further genes annotated to more specific terms (71):
- Asxl2 (ASXL transcriptional regulator 2)
- Calm1 (calmodulin 1)
- Cap2 (cyclase associated actin cytoskeleton regulatory protein 2)
- Chrdl1 (chordin-like 1)
- Cpd (carboxypeptidase D)
- Dmd (dystrophin, muscular dystrophy)
- Dsg2 (desmoglein 2)
- Dsp (desmoplakin)
- Dusp11 (dual specificity phosphatase 11 (RNA/RNP complex 1-interacting))
- Eva1a (eva-1 homolog A, regulator of programmed cell death)
- Fam13b (family with sequence similarity 13, member B)
- Fbrsl1 (fibrosin-like 1)
- Fbxo42 (F-box protein 42)
- Fnip1 (folliculin interacting protein 1)
- Foxo3 (forkhead box O3)
- Gatm (glycine amidinotransferase (L-arginine:glycine amidinotransferase))
- Gba1 (glucosylceramidase beta 1)
- Gde1 (glycerophosphodiester phosphodiesterase 1)
- Gja1 (gap junction protein, alpha 1)
- Gria2 (glutamate receptor, ionotropic, AMPA2 (alpha 2))
- Gsk3a (glycogen synthase kinase 3 alpha)
- Hif1an (hypoxia-inducible factor 1, alpha subunit inhibitor)
- Homer2 (homer scaffolding protein 2)
- Hopx (HOP homeobox)
- Idua (iduronidase, alpha-L)
- Il25 (interleukin 25)
- Ing5 (inhibitor of growth family, member 5)
- Ino80 (INO80 complex subunit)
- Irx3 (Iroquois related homeobox 3)
- Kcnq1 (potassium voltage-gated channel, subfamily Q, member 1)
- Klf16 (Kruppel-like transcription factor 16)
- Ldb3 (LIM domain binding 3)
- Lemd2 (LEM domain containing 2)
- Lep (leptin)
- Lmna (lamin A)
- Mir1a-2 (microRNA 1a-2)
- Mto1 (mitochondrial tRNA translation optimization 1)
- Mxd4 (Max dimerization protein 4)
- Mylk3 (myosin light chain kinase 3)
- Nalf1 (NALCN channel auxiliary factor 1)
- Nkx2-5 (NK2 homeobox 5)
- Nos1ap (nitric oxide synthase 1 (neuronal) adaptor protein)
- Npy2r (neuropeptide Y receptor Y2)
- Nsun5 (NOL1/NOP2/Sun domain family, member 5)
- Ntf5 (neurotrophin 5)
- Park7 (Parkinson disease (autosomal recessive, early onset) 7)
- Pcdhb9 (protocadherin beta 9)
- Pcm1 (pericentriolar material 1)
- Pierce2 (piercer of microtubule wall 2)
- Pitx2 (paired-like homeodomain transcription factor 2)
- Plce1 (phospholipase C, epsilon 1)
- Psd3 (pleckstrin and Sec7 domain containing 3)
- Rangrf (RAN guanine nucleotide release factor)
- Rbm20 (RNA binding motif protein 20)
- Rras (RAS oncogene related)
- Scn5a (sodium channel, voltage-gated, type V, alpha)
- Scube3 (signal peptide, CUB domain, EGF-like 3)
- Setd2 (SET domain containing 2)
- Slc41a2 (solute carrier family 41, member 2)
- Smim20 (small integral membrane protein 20)
- Svep1 (sushi, von Willebrand factor type A, EGF and pentraxin domain containing 1)
- Syne1 (spectrin repeat containing, nuclear envelope 1)
- Tbx3 (T-box 3)
- Tbx5 (T-box 5)
- Tcea2 (transcription elongation factor A (SII), 2)
- Thra (thyroid hormone receptor alpha)
- Trmt1 (tRNA methyltransferase 1)
- Usp35 (ubiquitin specific peptidase 35)
- Vcl (vinculin)
- Vegfa (vascular endothelial growth factor A)
- Zfp280d (zinc finger protein 280D)

Identifier: MP:0010636
Synonyms: bundle-branch block
Parent terms: is a intraventricular block
Child terms with annotated genes: prolonged QRS complex duration (73)
